Gene set: TRG-AS1
Species: Homo sapiens
Database: Enrichr library lncHUB lncRNA Co-Expression
Set type: genes whose expression correlates most with the named gene across public RNA-seq samples
Resource: https://amp.pharm.mssm.edu/lnchub/

Genes (100):
CNTRL LCP2 ATG16L2 RAB37 DEF6 PLCB2 AKNA RGS18 WAS RASAL3 PIKFYVE HSH2D CD38 GFI1 CXorf65 TMC8 CD33 GRK2 TXK FLT3 ACAP1 C11orf21 VAV1 GOLGA8R CD53
JAK3 DOK3 RAC2 DOCK2 PTPRC S100Z GPR174 ARHGAP9 LAIR1 GOLGA8N IKZF1 ARHGAP30 TSPAN32 NCKAP1L CCDC200 GOLGA8O ATP8B4 C16orf54 SEC31B LYL1 SASH3 PARVG DOCK8 S1PR4 TBC1D10C
RASGRP2 CERKL TESPA1 TEC ITGAL PTPN6 EVI2B GOLGA8Q LCP1 PIK3R6 FNBP1 SPNS3 GAPT CARMIL2 FAM111A ADGRE2 SNX20 GAB3 FAM78A INPP5D WDFY4 EAF2 ADPGK OGT GCSAML
BIN2 RCSD1 TRAF3IP3 GOLGA8K PIK3CG NLRC3 FMNL1 SEPTIN6 ARHGAP25 NFE2 MPHOSPH9 SPN PLEK CARD8 BTK P2RY8 ARRDC5 PARP15 FLI1 MYO1G PRDM8 FYB1 CBFA2T3 PTPN7 TTC24
